PMC10363146-41598 2023 38681 MOESM1 ESM.pdf-380-ZSCAN2 ZSCAN2
Homo sapiens, Enrichr library Rummagene transcription factors

Study: PMC10363146
Set type: gene sets mined from supplementary tables of open-access papers
Resource: https://rummagene.com/

Genes (15):
- CTSG (cathepsin G)
- EIF3H (eukaryotic translation initiation factor 3 subunit H)
- FAM204A (family with sequence similarity 204 member A)
- FCHO2 (FCH and mu domain containing endocytic adaptor 2)
- GPR15LG (G protein-coupled receptor 15 ligand)
- KDELR1 (KDEL endoplasmic reticulum protein retention receptor 1)
- NEDD1 (NEDD1 gamma-tubulin ring complex targeting factor)
- PAX8 (paired box 8)
- RPL10A (ribosomal protein L10a)
- RPS29 (ribosomal protein S29)
- RPS3A (ribosomal protein S3A)
- SPATA6L (spermatogenesis associated 6 like)
- TARS2 (threonyl-tRNA synthetase 2, mitochondrial)
- TBCA (tubulin folding cofactor A)
- ZPR1 (ZPR1 zinc finger)
